ZFP90 (ZFP90 zinc finger protein)
Homo sapiens, ChEA3 tissue library, breast

Content: genes co-expressed with the factor in samples of this tissue

Co-expressed genes (300):
APPBP2, MED13, HEATR6, RPS6KB1, PPM1D, TLK2, DHX40, TRIM37, RBAK, TUBD1, ZNF217, DPY19L4, ZFP1, INTS2, NCOA3, ZNF572, HIPK1, ATMIN, USP32, CHD6, ZFP62, ATG2B, KDM5B, BRIP1, MREG,
NMD3, ZNF627, DDX6, ZMYM2, NRAS, TOP2B, SYTL2, ZNF12, TRPM7, ZDHHC20, B3GALNT1, ZNF252P, CSDE1, ARHGAP12, INPP4B, EIF4B, SIKE1, ZNF510, PSMD6, GAPVD1, HECTD1, FAM106DP, CMTR2, CAND1, ZNF845,
PARD6B, AP1G1, SPTSSB, NRCAM, RP11-382A20.3, MTMR4, PRICKLE2, NDUFB8P2, CHD8, RP11-15E18.5, GAN, CLTC, GFRA1, TRIQK, VHL, SIX4, CCNT1, LMBR1, VMP1, ZNF624, DMXL2, ZNF254, CCDC117, ZNF148, ZBED6,
ERCC6L2, SETDB1, COIL, SMG8, ZNF84, ARID2, BRWD1, MON2, TMED8, SYNJ2BP, SOCS4, RBM12B, IST1, RRM2B, ZNF564, RNF139, SLC25A24, KLHL36, ADAMTS19, PHLPP2, HAPSTR1, MYO5C, ZNF287, ATAD2B, SCAF8,
SULF2, GRHL2, SMIM14, H3C6, BAGE2, STYX, ARPP19, TBC1D5, KLHL12, TOGARAM1, ATXN7, SF3B3, VIRMA, KLHL28, PPP6R3, HENMT1, BAG5, ZBTB6, ZNF75D, EPB41L5, NSD1, ZMYND11, PRKAR1A, HMGN1, BCAS2,
AP4E1, UBR5, GABPB1, SP3, NUCKS1, SPICE1, SAMD15, SKA2, PRMT6, RP5-1049G16.4, ASB7, SPPL2A, INTS8, SACK1B, SPOPL, ZNF484, AGGF1, ZNF443, TPTE, GNA13, UBE4A, ATP9A, CEP15, LRRC37A16P, RMND1,
ZNF286A, UBFD1, SMARCD2, ZC3H11A, NRIP1, TSPYL1, BCAS3, DCDC2, PLEKHF2, VSIG10, TBK1, ZBTB1, SEMA3C, IBTK, MBTD1, PPM1E, SLC7A2, PRELID3B, MIER3, ZNF525, DSCAM, DICER1, STRBP, SP1, SLC2A3P4,
H3C8, CPNE3, GTF2I, BTBD7, CCDC83, MGA, NBN, HELZ, SYT10, RAB22A, XPC, BRCA2, SPIN1, IREB2, RP3-382I10.7, SYTL5, THOC7, ELK4, PFDN4, KMT5B, RAD51C, PCDHA11, ZNF138, RABGAP1, FBXO21,
ZNF730, RALGAPA1, ZBTB26, KRABD5, DYRK2, SENP6, CIPC, GPHRB, SLC38A1, VEZF1, ZNF761, ZNF433, PPP1R15B, STX17, DCP2, CCDC170, ALDH5A1, SLC9A2, ZBTB11, ZNF14, ZFYVE16, FAM171B, FANCM, RMDN1, PAWR,
MATR3, PCDHAC2, PCMTD2, EML1, SLC35A1, MBTPS1, CTCF, DCLRE1B, TANC2, AP4B1, PPP4R2, VPS45, ZNF140, FTSJ3, DDX43, USP37, BMP7, H1-5, MAP3K2, STX6, FAM185A, PLCG2, TP53INP1, GTF2IP4, ZNF24,
DMXL1, BIRC6, ALG10, TMEM64, ZNF623, ZC3H14, TATDN1, RANBP17, ZNF594, EMP2, MTX3, NECAB1, CDYL2, TYW2, RBSN, H2BC6, PDE8A, RC3H2, GNA14, ZNF778, RP5-1073F15.1, BOD1, ERI2, SBNO1, XIAP,
WDR5B, LRRC58, ZNF597, SLC44A1, RP11-3K24.3, NOL11, DDX19B, DCTN5, MAP4K3, MAPK6, SCAMP1, ANKRD18EP, SNTB2, NEBL, TSTD2, H2BC10, ATR, BCLAF1, PRPF3, ZSWIM5, DTNA, PLCB1, SF3B1, C14orf132, ZNF732
